Signature: Ovarian_Marchini05_70genes
Species: Homo sapiens
Database: GeneSigDB
Description: Table 3. A summary of the genes shared in common by the two ET-743 cell systems and classified according to the Source software
Tissue: Ovarian
Study organism: Human
Platform: Custom cDNA Array
Source paper: PMID 15661559, Table31

Genes (68):
- ACTA2 (actin alpha 2, smooth muscle)
- ACTG1 (actin gamma 1)
- ACTN2 (actinin alpha 2)
- ADM (adrenomedullin)
- AGT (angiotensinogen)
- AKAP12 (A-kinase anchoring protein 12)
- AKR1C1 (aldo-keto reductase family 1 member C1)
- AKT2 (AKT serine/threonine kinase 2)
- ANKRD1 (ankyrin repeat domain 1)
- ARHGDIB (Rho GDP dissociation inhibitor beta)
- ATP6V0C (ATPase H+ transporting V0 subunit c)
- BCAM (basal cell adhesion molecule (Lutheran blood group))
- BHLHE40 (basic helix-loop-helix family member e40)
- CAD (carbamoyl-phosphate synthetase 2, aspartate transcarbamylase, and dihydroorotase)
- CALR (calreticulin)
- CBLB (Cbl proto-oncogene B)
- CDH13 (cadherin 13)
- CITED2 (Cbp/p300 interacting transactivator with ED-rich tail 2)
- CNTN2 (contactin 2)
- COL3A1 (collagen type III alpha 1 chain)
- COL4A2 (collagen type IV alpha 2 chain)
- CRIP2 (cysteine rich protein 2)
- CSF2RA (colony stimulating factor 2 receptor subunit alpha)
- CSNK2A1 (casein kinase 2 alpha 1)
- DLC1 (DLC1 Rho GTPase activating protein)
- DNAJB1 (DnaJ heat shock protein family (Hsp40) member B1)
- DUT (deoxyuridine triphosphatase)
- EIF4A1 (eukaryotic translation initiation factor 4A1)
- FSTL1 (follistatin like 1)
- GABRA5 (gamma-aminobutyric acid type A receptor subunit alpha5)
- GDI1 (GDP dissociation inhibitor 1)
- GLUL (glutamate-ammonia ligase)
- GPI (glucose-6-phosphate isomerase)
- HDLBP (high density lipoprotein binding protein)
- HLA-B (major histocompatibility complex, class I, B)
- HSP90B1 (heat shock protein 90 beta family member 1)
- HSPA5 (heat shock protein family A (Hsp70) member 5)
- IFI6 (interferon alpha inducible protein 6)
- IFIT1 (interferon induced protein with tetratricopeptide repeats 1)
- IGFBP7 (insulin like growth factor binding protein 7)
- IMPDH1 (inosine monophosphate dehydrogenase 1)
- LOXL1 (lysyl oxidase like 1)
- MAML3 (mastermind like transcriptional coactivator 3)
- MARS1 (methionyl-tRNA synthetase 1)
- MIF (macrophage migration inhibitory factor)
- NID1 (nidogen 1)
- NOTCH3 (notch receptor 3)
- PDIA4 (protein disulfide isomerase family A member 4)
- PKN1 (protein kinase N1)
- PLPP3 (phospholipid phosphatase 3)
- PLXNB2 (plexin B2)
- PRNP (prion protein (Kanno blood group))
- PSMF1 (proteasome inhibitor subunit 1)
- PTTG1IP (PTTG1 interacting protein)
- PYCR1 (pyrroline-5-carboxylate reductase 1)
- RAD51C (RAD51 paralog C)
- RND3 (Rho family GTPase 3)
- RUSC2 (RUN and SH3 domain containing 2)
- SIRPA (signal regulatory protein alpha)
- SLC16A3 (solute carrier family 16 member 3)
- SLC1A5 (solute carrier family 1 member 5)
- SLC3A2 (solute carrier family 3 member 2)
- SLC7A5 (solute carrier family 7 member 5)
- TJP2 (tight junction protein 2)
- TPM1 (tropomyosin 1)
- VBP1 (VHL binding protein 1)
- YWHAQ (tyrosine 3-monooxygenase/tryptophan 5-monooxygenase activation protein theta)
- ZNF24 (zinc finger protein 24)
